# histone methyltransferase activity (GO:0042054)

Organism: Caenorhabditis elegans
Source: WormEnrichr library GO Molecular Function GeneRIF Predicted zscore
Set type: genes predicted for the term from their co-expression with genes already linked to it

Genes (200):
mcm-7, orc-2, pap-1, C35E7.5, nyn-2, jhdm-1, rbr-2, T07F10.3, dom-3, adr-1, hrpf-2, apc-1, set-21, mcm-3, gldr-2, rsp-2, mcm-4, F10E9.3, grp-1, lin-54, sdc-1, citk-1, F54D5.5, erh-2, tipn-1,
eelo-1, rif-1.1, lex-1, acin-1, C47E8.4, gon-4, kbp-2, F44E2.7, lin-53, chdp-1, hrpa-1, xpo-1, icp-1, capg-1, ctf-4, zen-4, ulp-2, chaf-1, attf-2, set-24, pen-2, panl-3, scc-1, F56F11.4, K05C4.7,
mis-12, asd-1, E02D9.1, ssup-72, kle-2, knl-1, sna-2, T04H1.5, ndc-80, nrd-1, sas-6, set-2, tim-1, C36B1.14, hlh-2, swsn-2.2, F53H1.4, fcd-2, ergo-1, pig-1, smc-3, T05H10.4, jmjd-2, ubr-5, dsh-2,
dpy-26, teg-4, pola-1, D1046.18, syf-3, lsd-1, aspm-1, top-2, dpff-1, set-25, ceh-83, hda-3, npp-18, cks-1, pcmd-1, C41D11.9, F36D3.1, cdk-1, mys-1, mei-1, brf-1, cyb-1, fzy-1, gei-6, skp-1,
lin-35, dpl-1, clsp-1, rsp-6, rad-51, cdc-5L, sftb-1, prp-19, dscc-1, ari-1.2, bmk-1, npp-8, efl-1, tost-1, cfp-1, pole-1, ztf-8, ska-1, spdl-1, bub-3, swsn-7, bud-31, ekl-4, citk-2, mes-4,
isw-1, orc-4, mcm-10, cdk-4, K04G7.1, tam-1, ran-1, rsp-4, rpa-2, cyk-4, F59E12.1, capg-2, emb-5, ccep-97, him-1, cdl-1, leo-1, pri-1, mrg-1, unc-59, pcn-1, rtfo-1, csn-6, phf-15, gfl-1,
hasp-1, dnj-23, ced-9, smc-5, rfc-3, hcf-1, Y37E11AL.3, lin-65, swsn-4, pold-2, mbtr-1, npp-10, sam-4, evl-18, brc-1, hsr-9, plk-1, sex-1, F13A7.14, B0205.1, D2030.8, sur-6, rae-1, ani-1, snfc-5,
cec-5, lin-37, dcr-1, top-1, Y4C6B.1, htz-1, tba-1, swsn-6, tag-65, let-49, ung-1, cdt-1, pbrm-1, nrde-3, hel-1, ced-4, mdf-2, snpc-4, rad-54.L2, lag-1, hcp-6, let-418, C02B10.4, rnh-2, act-2
